Organism: Drosophila melanogaster
Source: FlyBase phenotype annotations (phenotypic class, or the anatomical structure affected)

Genes whose perturbation gives this phenotype (1):
- Tak1 (TGF-beta activated kinase 1): Tak1<2> PMID:30344041

Phenotype: synaptic vesicle, readily releasable pool
